Sorex arcticus: curated Gene Ontology annotations
Source: UniProt-GOA
Evidence codes: ISS sequence or structural similarity

mitochondrial inner membrane (cellular component, GO:0005743)
- MT-CYB (Cytochrome b): located in, ISS
